# Hypertrophic Cardiomyopathy

Organism: Homo sapiens
Source: Harmonizome dataset DisGeNET Gene-Disease Associations
Set type: disease
Association: gene-disease associations curated from genetic association studies
Measurement: genetic association by data aggregation from genome-wide association and other genetic association studies

A form of CARDIAC MUSCLE disease, characterized by left and/or right ventricular hypertrophy (HYPERTROPHY, LEFT VENTRICULAR; HYPERTROPHY, RIGHT VENTRICULAR), frequent asymmetrical involvement of the HEART SEPTUM, and normal or reduced left ventricular volume. Risk factors include HYPERTENSION; AORTIC STENOSIS; and gene MUTATION; (FAMILIAL HYPERTROPHIC CARDIOMYOPATHY).. A condition in which the myocardium is hypertrophied without an obvious cause. The hypertrophy is generally asymmetric and may be associated with obstruction of the ventricular outflow tract. (Experimental Factor Ontology, EFO_0000538)

Genes (516):
RNASEH2C, RYR2, TRPC1, AKAP9, NDUFA12, FANCE, VARS2, NDUFB9, TIMP2, PMPCA, PLA2G7, CASQ2, COX7B, MYH14, HSD17B10, MFAP1, MT-ATP6, SDHAF1, IGF1, CALCR, AGTR2, VCL, GAA, NDUFB8, SLC9A1,
MLYCD, TSC1, MYBPC3, NDUFS4, RCAN1, HEY2, ADRB1, HIF1A, MT-ND1, MAPK7, HADH, TP53, XIRP2, BCS1L, PDLIM5, RAF1, MAP3K11, MUC16, SUFU, GNPTAB, SYNE2, COX14, STAT3, NDUFB11, SOS1,
VPS33A, MTO1, CCN1, MRAP, NDUFS8, FSD1L, CA8, AGTR1, ATP5F1E, RASSF1, MT-ND4, MRAS, KLF10, JPH2, BDNF, NDUFS3, ADM, SCD, ACADVL, COL4A1, NDUFA6, SLC25A3, MEF2C, MAP2K2, HTATIP2,
HTR2B, RMDN1, NUBPL, IL18, PRKAA1, TNF, SULT1E1, FANCG, RPL36A-HNRNPH2, PKD1, NDUFAF3, SCO2, TPI1, ACADL, TRIM63, ATP2A2, COL1A1, POMC, E2F1, PIK3CG, RFWD3, PIK3C3, FLNC, KARS1, CACNB2,
MYOM1, CRP, TFPI, ZNF418, FHOD3, GPR101, PVALB, MTFMT, SHOC2, TREX1, BOLA3, COX6B1, SMARCA4, ACAD9, FASTKD2, INSR, NOL3, GZMB, COX20, ACE, SYBU, CPT1A, MINDY3, CELF2, TGFB1,
ARSD, CAV1, WASF1, COX8A, HADHA, TTR, NDUFS7, DLD, MYPN, HMBS, GTPBP3, EDN1, HLA-B, HMOX1, DMPK, TPM1, COX10, BAZ1B, EIF2AK3, NR4A3, COG7, NOS3, SCN5A, RORC, SLC6A8,
COL18A1, NMNAT2, LDB3, OBSCN, FHL1, LDLR, NEK8, VWF, MYL12B, MMP9, KMT2A, MAP2K1, AIP, SDHD, AARS2, CNTN3, KLHL24, ADAM22, LIAS, HLA-C, P2RX7, SMYD1, ABCC9, ANKRD1, ACE2,
TUBA1B, MEF2A, NOS1, BSCL2, NDUFA13, SLC31A1, RETN, IMMT, CRYAB, COA8, FSD1, UBE2T, CSRP3, CEP85L, SURF1, INS, TLR4, NDUFA11, TMEM70, CD36, DES, CAVIN1, QRSL1, BCL2, MTPN,
FHL2, NOS1AP, ATM, PCSK9, RING1, DPP6, FANCM, TMPO, FASN, STK11, SLC5A1, TTN, CASP3, SLC30A10, CELF1, RIT1, SAMHD1, MT-ND6, TNNI3, MT-CO2, MYL4, PPARG, SARDH, TMEM126B, MUL1,
SDHB, TPM2, COPS5, MYC, MRPL3, OPA1, COA5, PRH2, ITGB1BP2, ACTC1, ABO, LUM, VPS11, MUC2, SDHA, INS-IGF2, ELAC2, NDUFB10, IGFBP3, DSP, MT-CO3, NPPB, PTTG1, AGK, LAMP2,
MYH6, PRDM6, NDUFS6, COL1A2, FANCI, CLIP2, FANCD2, MYOZ2, ECHS1, NDUFAF1, ALPK3, PEPD, LGALS3, LMOD2, SLC6A4, NPPA, EDN2, FZD5, PDLIM3, REN, KAT8, BMS1, APLN, NDUFA9, PDHA1,
GLB1, GTF2I, EPHB2, TXN, MSTN, GTF2IRD1, THY1, RFC2, SLC25A4, TPM3, MYL12A, IGF2, MYOCD, SYNE1, CRTC1, MAPK3, SGCD, GJA1, TNNT2, MT-ND5, TBL2, CCDC47, HSPD1, MEOX1, KCNQ1,
RGS3, FKTN, RNASEH2A, LIPT1, PRKCH, ICAM1, ELAVL2, MYLK2, GATA4, TAPT1, MYBPH, NDUFAF5, GFI1, TMEM43, AGPAT2, ATPAF2, FOS, CCL19, MYL7, APRT, BRAF, MAD2L2, HDAC2, IFIH1, RPS6,
NDUFB3, MT-ND3, TTPA, ALG1, NRAS, PALB2, FAH, VPS13A, VEGFA, PELI1, ESRRG, GLA, NDUFAF2, ESR1, SCO1, RMDN2, EMD, SI, NF1, GAPDH, PIK3CB, NDUFV1, SUCLG1, RNASEH2B, HSPB1,
BRCA2, PPARGC1A, MAPK8IP3, DTNB, BRIP1, PET100, TBCA, HLA-DPB1, ACTB, KDM4A, HRAS, CAV3, NDUFV2, IKBKE, SLX4, PTPN11, ACTN2, MT-CYB, PPP1CB, LMNA, CALR, NDUFA10, NNT, ACTA1, ELN,
NDUFA2, MYL9, FERMT2, BAG3, IDH2, HFE, SLC2A10, XRCC2, ATP6V1A, FXN, FANCL, PRB1, CBLL2, SYK, NDUFS2, NEXN, GDF15, AGT, GNAS, CLCN3, CAPN2, LZTR1, MYL3, FZD1, CMA1,
S100A4, IARS1, RAD51, MMP2, MYH7, ACTA2, NDUFAF4, IGF1R, PPIG, FANCF, MT-CO1, CYP11B2, HSP90AA1, SMC1A, TXNRD2, LIMK1, FOXRED1, MYL1, AVP, IGFBP1, TIMMDC1, BRCA1, DSG2, MYBPC1, MIPEP,
TACO1, PLN, PRH1, HSPA2, PRMT1, TNNC1, MARCKSL1, MRPS22, IL10, NME1, MRPS14, IARS2, MYL2, SLC19A3, FTO, ACACA, NR3C1, SCD5, RMDN3, AKT1, MLX, PIK3CD, CALR3, FANCC, TNFRSF11B,
NDUFAF6, IL12B, COX15, XIRP1, HCCS, MYLK, CAB39, PMM2, NPTX2, TCAP, PIK3CA, KRAS, CHD1L, NDUFA1, SRI, TNNC2, LYVE1, FANCA, SLC22A5, TRIM55, COQ2, MT-ND2, MRPL44, FANCB, COA6,
ADAR, PRKN, YY1, MXD1, HLA-A, CTNNA3, PRKAG2, SNTA1, AR, NR3C2, ATAD3A, NPR1, MGAM, SCN10A, SLC33A1, CACNA1C, CD59, CCL11, MYBPC2, HCN4, SMUG1, NRAP, COXFA4, NDUFS1, STAR,
KCNJ8, SET, PKP2, TRPM3, MAPK1, MC2R, RNASE3, NEBL, TAFAZZIN, ZNF80, GDF11, ERCC4, NAGA, MTOR, RAD51C, CASR

Link: https://www.disgenet.org/browser/0/1/0/C0007194
